Organism: Mus musculus
Source: miEAA, miRPathDB GO Molecular function mature

microRNAs (12):
- mmu-miR-3470b
- mmu-miR-302b-3p
- mmu-miR-105
- mmu-miR-1971
- mmu-miR-295-3p
- mmu-miR-302a-3p
- mmu-miR-291a-3p
- mmu-miR-294-3p
- mmu-miR-3113-5p
- mmu-miR-687
- mmu-miR-302d-3p
- mmu-miR-1981-5p

microRNA set: phosphatidate cytidylyltransferase activity
